age related macular degeneration 6
Homo sapiens, Rat Genome Database disease ontology annotations

An age related macular degeneration conferred by heterozygous mutation in the RAXL1 gene on chromosome 19p13.

Identifier: DOID:0110018
Synonyms: ARMD6
Parent terms: is a age related macular degeneration
Evidence codes: EXP inferred from experiment; IAGP association of genotype and phenotype

Genes annotated directly (1):
- RAX2 (retina and anterior neural fold homeobox 2): EXP from CTD; IAGP from ClinVar; IAGP from OMIM; 3 more
